GO term: CD4-positive, alpha-beta T cell lineage commitment
Species: Rattus norvegicus
Database: Gene Ontology annotations
Description: The process in which an immature T cell becomes committed to becoming a CD4-positive, alpha-beta T cell.
Identifier: GO:0043373
Synonyms: CD4-positive, alpha-beta T lymphocyte lineage commitment; CD4-positive, alpha-beta T-cell lineage commitment; CD4-positive, alpha-beta T-lymphocyte lineage commitment
Parent terms: is a alpha-beta T cell lineage commitment; is a CD4-positive or CD8-positive, alpha-beta T cell lineage commitment; part of CD4-positive, alpha-beta T cell differentiation
Child terms with annotated genes: T-helper cell lineage commitment (13); CD4-positive, CD25-positive, alpha-beta regulatory T cell lineage commitment (1)
Aspect: biological process
Evidence codes: IEA electronic annotation; ISO sequence orthology; ISS sequence or structural similarity

Genes annotated directly (2):
- Tox (thymocyte selection-associated high mobility group box): involved in, IEA; ISO
- Ctsl (cathepsin L): involved in, ISS; ISO

Further genes annotated to more specific terms (13):
Batf, Il4, Il6, Il6r, Irf4, Ly9, Mtor, Otud5, Slamf6, Spn, Stat3, Stat6, Tbx21
